# FBXW9

Organism: Homo sapiens
Source: Harmonizome dataset Pathway Commons Protein-Protein Interactions
Set type: interacting protein
Association: protein-protein associations from low-throughput or high-throughput protein-protein interaction data
Measurement: association by data aggregation

F-box and WD repeat domain containing 9. Members of the F-box protein family, such as FBXW9, are characterized by an approximately 40-amino acid F-box motif. SCF complexes, formed by SKP1 (MIM 601434), cullin (see CUL1; MIM 603034), and F-box proteins, act as protein-ubiquitin ligases. F-box proteins interact with SKP1 through the F box, and they interact with ubiquitination targets through other protein interaction domains (Jin et al., 2004 [PubMed 15520277]).[supplied by OMIM, Mar 2008] (NCBI Entrez Gene Database, 84261)

Genes (56):
DDA1 COPS5 COPS3 CUL4A BTBD9 FBXO17 KCTD3 FBXO11 CUL1 COPS6 COPS4 FBXO22 DCAF1 UBC BTBD1 DCAF11 ZYG11B SKP2 KLHL20 KLHL42 COPS7B SKP1 UCHL3 FBXO7 COPS7A
SHKBP1 DCAF4 KLHL15 DTL APP GPS1 NEDD8 LRR1 CUL5 KLHL9 BTBD2 ERCC8 KLHL8 COPS2 DDB2 COPS9 KLHL24 LRRC14 CUL3 FEM1B CRBN ELOC CLPB CUL4B CKS1B
FBXO44 COPS8 CUL2 KLHL13 TOR1AIP2 KLHL22

Link: http://www.ncbi.nlm.nih.gov/gene/84261
